Organism: Homo sapiens
Source: singleCellBase
Tissue: Eye

Markers, PMID 31995762 (2):
BEST1, RPE65

Cell type: Epithelial cell, Eye
Subtypes: Retina pigment epithelium
Papers: Integration of eQTL and a Single-Cell Atlas in the Human Eye Identifies Causal Genes for Age-Related Macular Degeneration
